# positive regulation of heterochromatin formation

Organism: Homo sapiens
Source: Gene Ontology annotations
Aspect: biological process
Evidence codes: IDA direct assay; IMP mutant phenotype

Any process that activates or increases the frequency, rate or extent of heterochromatin formation.

Genes annotated directly (2):
- CDK2 (cyclin dependent kinase 2): involved in, IDA PMID:20935635
- TPR (translocated promoter region, nuclear basket protein): involved in, IMP PMID:20407419

Identifier: GO:0031453
Synonyms: positive regulation of heterochromatin assembly; up regulation of heterochromatin formation; up-regulation of heterochromatin formation; upregulation of heterochromatin formation
Parent terms: is a regulation of heterochromatin formation; is a positive regulation of cellular component biogenesis; is a positive regulation of heterochromatin organization
Regulates: positively regulates heterochromatin formation
